nuclear matrix
Caenorhabditis elegans, Gene Ontology annotations

A dynamic, proteinaceous framework within the nucleus of eukaryotic cells, composed of proteins and RNA, that provides structural support for chromatin organization, gene regulation, and nuclear processes.

Identifier: GO:0016363
Synonyms: nucleoskeleton
Parent terms: is a cellular anatomical structure; part of nuclear lumen
Aspect: cellular component
Evidence codes: IBA biological aspect of ancestor; IEA electronic annotation

Genes annotated directly (3):
- maea-1 (E3 ubiquitin-protein transferase MAEA): located in, IEA
- xpo-3 (Exportin-T): is active in, IBA
- T16G12.6 (Exportin-T): is active in, IBA
